GAD Gene-Disease Associations
Organism: Homo sapiens
Source: Harmonizome
Gene-disease associations curated from genetic association studies

arthritis, juvenile rheumatoid; arthritis, rheumatoid; chronic childhood arthritis; periodontitis; rheumatoid arthritis: IL1A, IL1B, IL1RN, LTA, TNF
  disease cluster belonging to disease group immune (Genetic Association Database)
aneuploidy; chromosome aberrations; chromosome abnormality; trisomy: CYP2E1, GSTM1, GSTP1, GSTT1, NAT2, NQO1
  disease cluster belonging to disease group unknown (Genetic Association Database)
adenomatous polyposis coli; colorectal neoplasms; intestinal polyps: APC
  disease cluster belonging to disease group cancer (Genetic Association Database)
congenital neutropenia: ELANE
  A form of neutropenia with congenital onset. (Human Phenotype Ontology, HP_0005549)
adenocarcinoma; prostatic neoplasms: AR, CYP17A1, CYP19A1
  disease cluster belonging to disease group cancer (Genetic Association Database)
glucose tolerance; lipid metabolism: APOC3, LIPC
  disease cluster belonging to disease group metabolic (Genetic Association Database)
lung carcinoma: CDKN2A
  A lung cancer that has_material_basis_in abnormally proliferating cells derives_from epithelial cells and is located_in the lungs and has_symptom cough and has_symptom chest discomfort or pain and has_symptom weight loss and has_symptom hemoptysis. (Human Disease Ontology, DOID_3905)
graves disease; ventricular remodeling: DIO2
  disease cluster belonging to disease group immune (Genetic Association Database)
colorectal neoplasms; precancerous conditions; stomach neoplasms: PTGS1, PTGS2
  disease cluster belonging to disease group cancer (Genetic Association Database)
rejection in lung transplantation: CCL4L1
  disease cluster belonging to disease group immune (Genetic Association Database)
development of coronary artery lesions: CD14
  disease cluster belonging to disease group cardiovascular (Genetic Association Database)
diabetes mellitus, insulin-dependent; diabetes mellitus, type 1; hiv infections; [x]human immunodeficiency virus disease: SLFN12L
  disease cluster belonging to disease group immune (Genetic Association Database)
adenocarcinoma; chronic ulcerative colitis; colitis, ulcerative; colorectal neoplasms: TP53
  disease cluster belonging to disease group cancer (Genetic Association Database)
coronary atherosclerotic heart disease in chinese: NOS3
  disease cluster belonging to disease group cardiovascular (Genetic Association Database)
hypertension, pulmonary; scleroderma, systemic: IL23R
  disease cluster belonging to disease group cardiovascular (Genetic Association Database)
lewy body formation: APP
  disease cluster belonging to disease group neurological (Genetic Association Database)
gastritis; intestinal metaplasia: MUC1
  disease cluster belonging to disease group unknown (Genetic Association Database)
congenital anomalies; renal disease: ACE, AGTR2
  disease cluster belonging to disease group developmental (Genetic Association Database)
biliary calculi; cholecystolithiasis; gallstones; lipid metabolism disorders: APOE
  disease cluster belonging to disease group metabolic (Genetic Association Database)
crohn disease; diabetes mellitus, type 1; inflammatory bowel diseases; multiple sclerosis: CLEC16A, NOD2
  disease cluster belonging to disease group immune (Genetic Association Database)
ciliary dyskinesias; ciliary motility disorders: DNAI1
  disease cluster belonging to disease group unknown (Genetic Association Database)
knee injuries; rupture: COL5A1
  disease cluster belonging to disease group unknown (Genetic Association Database)
diabetes mellitus type ii; diabetes mellitus, type 2; hyperhomocysteinemia: MTHFR
  disease cluster belonging to disease group metabolic (Genetic Association Database)
sars infection: CLEC4M
  disease cluster belonging to disease group infection (Genetic Association Database)
asthma (toluene diisocyanate-induced): CTNNA3
  disease cluster belonging to disease group immune (Genetic Association Database)
hearing loss, bilateral: GJB2
bone phenotypes: ESRRG
  disease cluster belonging to disease group metabolic (Genetic Association Database)
liver function; iron levels; ferritin; transferrin saturation: HFE, TBPL1
  disease cluster belonging to disease group other (Genetic Association Database)
chromosome breakage; cleft lip; cleft palate; translocation, genetic: BSPRY, CCL2
  disease cluster belonging to disease group unknown (Genetic Association Database)
anemia, iron deficiency; anemia of chronic disease: TNFRSF1A, TNFRSF1B
  disease cluster belonging to disease group hematological (Genetic Association Database)
